# oxidoreductase activity, acting on the CH-CH group of donors

Organism: Xenopus laevis
Source: Gene Ontology annotations
Aspect: molecular function
Evidence codes: IEA electronic annotation

Catalysis of an oxidation-reduction (redox) reaction in which a CH-CH group acts as a hydrogen or electron donor and reduces a hydrogen or electron acceptor.

Genes annotated directly: enables, IEA (28):
- acad10.L (acyl-CoA dehydrogenase family member 10 L homeolog)
- acad11.L (acyl-CoA dehydrogenase family member 11 L homeolog)
- acad8.L (acyl-CoA dehydrogenase family member 8 L homeolog)
- acad9.S (acyl-CoA dehydrogenase family member 9 S homeolog)
- acadl.L (acyl-CoA dehydrogenase long chain L homeolog)
- acadm.L (acyl-CoA dehydrogenase medium chain L homeolog)
- acadm.S (acyl-CoA dehydrogenase medium chain S homeolog)
- acads.L (acyl-CoA dehydrogenase short chain L homeolog)
- acadsb.L (acyl-CoA dehydrogenase short/branched chain L homeolog)
- acadvl.L (acyl-CoA dehydrogenase very long chain L homeolog)
- acox1.L (acyl-CoA oxidase 1, palmitoyl L homeolog)
- acox1.S (acyl-CoA oxidase 1, palmitoyl S homeolog)
- acox2.L (acyl-CoA oxidase 2, branched chain L homeolog)
- acox3.L (acyl-CoA oxidase 3, pristanoyl L homeolog)
- acoxl.L (acyl-CoA oxidase like L homeolog)
- dhodh.L (dihydroorotate dehydrogenase (quinone) L homeolog)
- gcdh.L (glutaryl-CoA dehydrogenase L homeolog)
- MGC107841.L (novel acyl-CoA-dehydrogenase protein L homeolog)
- MGC147631.L (acyl-CoA dehydrogenase (3J649) L homeolog)
- sdha.L (succinate dehydrogenase complex subunit A, flavoprotein (Fp) L homeolog)
- sdha.S (succinate dehydrogenase complex subunit A, flavoprotein (Fp) S homeolog)
- srd5a1.S (steroid-5-alpha-reductase, alpha polypeptide 1 (3-oxo-5 alpha-steroid delta 4-dehydrogenase alpha 1) S homeolog)
- srd5a2.L (steroid 5 alpha-reductase 2 L homeolog)
- srd5a2.S (steroid 5 alpha-reductase 2 S homeolog)
- srd5a3.L (steroid 5 alpha-reductase 3 L homeolog)
- srd5a3.S (steroid 5 alpha-reductase 3 S homeolog)
- tecr.L (trans-2,3-enoyl-CoA reductase L homeolog)
- tecr.S (trans-2,3-enoyl-CoA reductase S homeolog)

Further genes annotated to more specific terms (31):
akr1d1.S, bdh2.L, blvra.L, decr2.L, dhcr24.L, dhcr24.S, dhcr7.L, dhcr7.S, dhdl.L, dus1l.L, dus1l.S, dus2.L, dus3l.L, dus4l.L, fasn.L, lbr.S, mecr.L, mecr.S, pecr.S, ppox.L, ptgr1.2.L, ptgr1.3.L, ptgr1.L, ptgr2.S, ptgr3.L,
ptgr3.S, rsad1.L, sdhb.L, sdhb.S, tm7sf2.L, XB5816429.L

Identifier: GO:0016627
Parent terms: is a oxidoreductase activity
Child terms with annotated genes: succinate dehydrogenase activity (4); dihydroorotate dehydrogenase activity (1); oxidoreductase activity, acting on the CH-CH group of donors, NAD or NADP as acceptor (34); oxidoreductase activity, acting on the CH-CH group of donors, oxygen as acceptor (7); oxidoreductase activity, acting on the CH-CH group of donors, quinone or related compound as acceptor (5); steroid dehydrogenase activity, acting on the CH-CH group of donors (5); oxidoreductase activity, acting on the CH-CH group of donors, with a flavin as acceptor (10); protoporphyrinogen oxidase activity (1)
